Toenail Dysplasia
Homo sapiens, Harmonizome dataset DisGeNET Gene-Phenotype Associations

An abnormality of the development of the toenails. (Human Phenotype Ontology, HP_0100797)

Link: https://www.disgenet.org/browser/0/1/0/C3276623
Set type: phenotype
Association: gene-phenotype associations curated from genetic association studies
Measurement: genetic association by data aggregation from genome-wide association and other genetic association studies

Genes (13):
ASXL3 BHLHA9 EOGT EVC EVC2 FLT4 GJC2 NACC1 SHANK3 SOX18 TBC1D24 TP63 VEGFC
